negative regulation of myelination
Homo sapiens, Gene Ontology annotations

Any process that stops, prevents, or reduces the frequency, rate or extent of the formation of a myelin sheath around nerve axons.

Identifier: GO:0031642
Synonyms: down regulation of myelination; down-regulation of myelination; downregulation of myelination
Parent terms: is a regulation of myelination; is a negative regulation of nervous system process; is a negative regulation of cellular process
Regulates: negatively regulates myelination
Aspect: biological process
Evidence codes: IBA biological aspect of ancestor; IEA electronic annotation; IMP mutant phenotype; ISS sequence or structural similarity

Genes annotated directly (6):
- EIF2AK3 (eukaryotic translation initiation factor 2 alpha kinase 3): involved in, ISS
- JAM2 (junctional adhesion molecule 2): involved in, ISS
- LPIN1 (lipin 1): involved in, IEA
- TMEM98 (transmembrane protein 98): involved in, ISS; IEA
- TNF (tumor necrosis factor): involved in, IEA
- TNFRSF21 (TNF receptor superfamily member 21): involved in, IMP PMID:21725297; IBA
